TUBG1
Homo sapiens, Harmonizome dataset NURSA Protein-Protein Interactions

tubulin, gamma 1. This gene encodes a member of the tubulin superfamily. The encoded protein localizes to the centrosome where it binds to microtubules as part of a complex referred to as the gamma-tubulin ring complex. The protein mediates microtubule nucleation and is required for microtubule formation and progression of the cell cycle. A pseudogene of this gene is found on chromosome 7. [provided by RefSeq, Jan 2009] (NCBI Entrez Gene Database, 7283)

Link: http://www.ncbi.nlm.nih.gov/gene/7283
Set type: interacting protein
Association: protein-protein associations by co-occurrence of proteins in complexes recovered using IP-MS
Measurement: protein complex by immuno-precipitation followed by mass spectrometry

Genes (9):
TUBGCP3, TUBGCP2, NEDD1, TUBG2, TUBGCP4, TUBGCP6, MZT2B, TUBGCP5, NME7
